Connexin, N-terminal
Homo sapiens, Harmonizome dataset InterPro Predicted Protein Domain Annotations

Link: https://www.ebi.ac.uk/interpro/entry/IPR013092
Set type: protein domain
Association: protein-protein domain associations by sequence similarity to domain signatures
Measurement: association by computational motif search

Genes (20):
GJA1, GJA10, GJA3, GJA4, GJA5, GJA8, GJA9, GJB1, GJB2, GJB3, GJB4, GJB5, GJB6, GJB7, GJC1, GJC2, GJC3, GJD2, GJD3, GJD4
